Organism: Mus musculus
Source: Gene Ontology annotations
Aspect: biological process
Evidence codes: IDA direct assay; ISO sequence orthology

Genes annotated directly (5):
- Rap2b (RAP2B, member of RAS oncogene family): acts upstream of or within, IDA PMID:19061864
- Ngf (nerve growth factor): acts upstream of or within, ISO PMID:19029245
- Rap2c (RAP2C, member of RAS oncogene family): acts upstream of or within, IDA PMID:19061864
- Rap2a (RAS related protein 2a): acts upstream of or within, IDA PMID:19061864
- Rassf2 (Ras association (RalGDS/AF-6) domain family member 2): acts upstream of or within, ISO PMID:19962960

Genes annotated directly: involved in, ISO (5):
- Tom1l1 (target of myb1-like 1 (chicken))
- Nek10 (NIMA (never in mitosis gene a)- related kinase 10)
- Vegfc (vascular endothelial growth factor C)
- Vegfa (vascular endothelial growth factor A)
- Prlr (prolactin receptor)

Further genes annotated to more specific terms (3):
Ctnnd1, Iqgap1, Nrg1

GO term: positive regulation of protein autophosphorylation
Any process that activates or increases the frequency, rate or extent of the phosphorylation by a protein of one or more of its own residues.
Identifier: GO:0031954
Synonyms: positive regulation of protein amino acid autophosphorylation; up regulation of protein amino acid autophosphorylation; up-regulation of protein amino acid autophosphorylation; upregulation of protein amino acid autophosphorylation
Parent terms: is a positive regulation of protein phosphorylation; is a regulation of protein autophosphorylation
Regulates: positively regulates protein autophosphorylation
Child terms with annotated genes: positive regulation of peptidyl-tyrosine autophosphorylation (3)
